microRNA set: regulation of extrinsic apoptotic signaling pathway via death domain receptors
Species: Homo sapiens
Database: miEAA, miRPathDB GO Biological process mature

microRNAs (21):
hsa-miR-29b-3p hsa-miR-133b hsa-miR-17-5p hsa-miR-106b-5p hsa-miR-26a-5p hsa-miR-19b-3p hsa-miR-4791 hsa-miR-3690 hsa-miR-21-5p hsa-miR-20b-5p hsa-miR-146a-5p hsa-miR-17-3p hsa-miR-29c-3p hsa-miR-29a-3p hsa-miR-34a-5p hsa-miR-19a-3p hsa-miR-106a-5p hsa-miR-22-3p hsa-miR-18a-5p hsa-miR-518c-3p hsa-miR-200a-3p
